18316601-Table1
Homo sapiens, Harmonizome dataset GeneSigDB Published Gene Signatures

Study: PMID:18316601
Link: http://genesigdb.org/genesigdb/signaturedetail.jsp?signatureId=18316601-Table1
Set type: PubMedID
Association: gene-PubMedID associations by PubMedID of publication reporting gene signature
Measurement: association by data aggregation

Genes (198):
HDLBP, SPTAN1, PTPRC, ABCB1, SLC3A2, SLC14A1, SORL1, CD24P4, COL4A4, VAPB, TNFSF10, ETV6, PSD, CACNA2D1, ERBB3, GPR19, BASP1, TLX2, CXCR6, HLA-DPA1, CXCL8, GALNT3, P2RX5, GTF2E2, SLC16A3,
GTF2H2, USP22, MAP3K5, TMED10, TTR, CHEK1, CSF3R, GRIN1, ACVRL1, ZNF219, THAP12, COPB1, H3-3B, ENG, BCAR1, KLF2, WT1, MAP2K4, FGFR1, KCNE5, COPB2, TG, PARN, SP110, TRIM25,
LRP3, TLE1, ABCB6, FKBP1A, DCLK1, TRPC5, PTAFR, SLC10A2, FEN1, MECOM, INSL4, RNF4, FYB1, HCN4, MATK, XK, ABCB9, SCN1B, SLC20A2, CXCL12, ZNF263, ASGR1, HOXD9, BST2, CHUK,
LILRA4, SSBP2, NBN, POLR2L, ITPR2, GCGR, CBLC, TAP2, SEC24B, IGFBP3, COG2, ABCD4, IRF5, ARID4A, TAF12, KAT2B, MFAP4, IL1R1, CD83, SLC31A2, HIPK3, OXA1L, ACTL6A, MYOG, PAM,
MED16, IGF2, CDKL3, FGF18, TLR3, SOX30, LRRN2, PLXNC1, MEF2C, NEK1, BRAF, ADRA2C, UBN1, COPS2, CTBP1, S1PR1, GUCY1A1, SLC12A4, SLC16A6, MED12, NECTIN1, DOK1, LSM4, P2RX6, CD7,
IKBKE, LY96, CD72, RPS6KB1, PRR4, MLLT10, CDK6, TIMM17B, RREB1, PDYN, TARDBP, C3AR1, SRRM1, TFAM, ELF2, DAB2, TGFBR3, RFX3, JUN, SSX4, TNFRSF17, SGK1, ROCK1, ATP2A2, BCAP31,
POU6F2, SLC17A4, NFATC3, STAT5A, YBX3, EVX1, ZBTB17, IFNGR1, HLTF, TOP2B, CXCL13, IRX5, KMT2A, ELOB, KCNA4, BCR, NPR3, C5, GABRP, ABCB10, NR4A2, SLCO2B1, SNAPC3, NFAT5, HMGA2,
ETV4, ACVR1, CD81, NRXN3, EGR2, BMI1, PAEP, TAF10, PLK1, HLA-C, FXR1, TYK2, SMARCE1, LAG3, SLC39A1, TAOK2, IGF1R, LHX6, TIMM17A, SLC26A4, ULK1, GRM3, IL1R2
